# negative regulation of eosinophil extravasation

Organism: Mus musculus
Source: Gene Ontology annotations
Aspect: biological process
Evidence codes: ISO sequence orthology; ISS sequence or structural similarity

Any process that stops, prevents or reduces the frequency, rate or extent of eosinophil extravasation.

Genes annotated directly (1):
- Ptger4 (prostaglandin E receptor 4 (subtype EP4)): involved in, ISS; ISO

Identifier: GO:2000420
Parent terms: is a negative regulation of cellular extravasation; is a negative regulation of eosinophil migration; is a regulation of eosinophil extravasation
Regulates: negatively regulates eosinophil extravasation
